# CD106+ mesenchymal stem cell, Chorionic villi

Organism: Homo sapiens
Source: CellMarker 2.0
Tissue: Chorionic villi
Condition: normal

Marker genes (4):
- CD248 (CD248 molecule): experiment (PMID 35123072)
- CD47 (CD47 molecule): experiment (PMID 35123072)
- PLAUR (plasminogen activator, urokinase receptor): reported as CD87; experiment (PMID 35123072)
- VCAM1 (vascular cell adhesion molecule 1): reported as CD106; experiment (PMID 35123072)

Papers: Single-cell Transcriptomic Analysis Reveals the Cellular Heterogeneity of Mesenchymal Stem Cells. Genomics, proteomics & bioinformatics 2022 (PMID 35123072)
